Set: GOBP_GLYCINE_BIOSYNTHETIC_PROCESS
Species: Mus musculus
Database: MSigDB 2026.2.Mm, GO biological process
Description: glycine biosynthetic process
Exact source: GO:0006545

Members (6):
- Agxt (alanine-glyoxylate aminotransferase)
- Agxt2 (alanine-glyoxylate aminotransferase 2)
- Hao1 (hydroxyacid oxidase 1, liver)
- Sardh (sarcosine dehydrogenase)
- Shmt1 (serine hydroxymethyltransferase 1 (soluble))
- Shmt2 (serine hydroxymethyltransferase 2 (mitochondrial))
